tRNA (cytidine) methyltransferase activity
Gallus gallus, Gene Ontology annotations

Catalysis of the reaction: S-adenosyl-L-methionine + tRNA = S-adenosyl-L-homocysteine + tRNA containing methylcytosine.

Identifier: GO:0016427
Synonyms: tRNA (cytosine) methyltransferase activity
Parent terms: is a tRNA methyltransferase activity; is a S-adenosylmethionine-dependent methyltransferase activity
Child terms with annotated genes: tRNA (cytidine-N5)-methyltransferase activity (3); tRNA (cytidine-N3)-methyltransferase activity (3); tRNA (cytidine(4)/adenine(4)-2'-O-ribose)-methyltransferase activity (1); tRNA (cytidine(34)-2'-O-ribose)-methyltransferase activity (1)
Aspect: molecular function
Evidence codes: ISS sequence or structural similarity

Genes annotated directly (1):
- METTL2B (methyltransferase like 2B): enables, ISS

Further genes annotated to more specific terms (7):
- FTSJ1 (FtsJ RNA methyltransferase homolog 1 (E. coli))
- METTL6 (methyltransferase like 6)
- METTL8 (methyltransferase like 8)
- NSUN2 (NOP2/Sun RNA methyltransferase family member 2)
- NSUN3 (NOP2/Sun RNA methyltransferase family member 3)
- TRDMT1 (tRNA aspartic acid methyltransferase 1)
- TRMT13 (tRNA methyltransferase 13 homolog)
